microRNA set: gallbladder carcinoma
Species: Mus musculus
Database: miEAA, MNDR mature

microRNAs (1):
mmu-miR-138-5p
